Abnormal patella morphology
Homo sapiens, Human Phenotype Ontology gene annotations

Abnormality of the patella (knee cap).

Identifier: HP:0003045
Synonyms: Abnormal kneecap; Abnormality of the patella; Patellar abnormality
Parent terms: is a Abnormal knee morphology
Child terms with annotated genes: Patellar dislocation (78); Lateral displacement of patellae (1); Dysplastic patella (1); Delayed patellar ossification (2); Aplasia/Hypoplasia of the patella (34); Patellar subluxation (8); Double-layered patella (1); Patellar overgrowth (1)

Genes with this phenotype in their diseases (4):
- COL9A2 (collagen type IX alpha 2 chain): Multiple epiphyseal dysplasia due to collagen 9 anomaly (ORPHA:166002, occasional)
- COL9A1 (collagen type IX alpha 1 chain): Multiple epiphyseal dysplasia due to collagen 9 anomaly (ORPHA:166002, occasional)
- LMX1B (LIM homeobox transcription factor 1 beta): Nail-patella syndrome (ORPHA:2614, occasional)
- COL9A3 (collagen type IX alpha 3 chain): Multiple epiphyseal dysplasia due to collagen 9 anomaly (ORPHA:166002, occasional)

Further genes annotated to more specific terms (114):
- CDT1 (chromatin licensing and DNA replication factor 1)
- CLIP2 (CAP-Gly domain containing linker protein 2)
- RNU6ATAC (RNA, U6atac small nuclear)
- WNK3 (WNK lysine deficient protein kinase 3)
- CRELD1 (CRELD disulfide isomerase 1)
- HIRA (histone cell cycle regulator)
- COMT (catechol-O-methyltransferase)
- CDC6 (cell division cycle 6)
- GTF2I (general transcription factor IIi)
- FLNB (filamin B)
- KIF22 (kinesin family member 22)
- PLOD1 (procollagen-lysine,2-oxoglutarate 5-dioxygenase 1)
- GINS3 (GINS complex subunit 3)
- FZD2 (frizzled class receptor 2)
- USP9X (ubiquitin specific peptidase 9 X-linked)
- EP300 (EP300 lysine acetyltransferase)
- PITX1 (paired like homeodomain 1)
- PRMT7 (protein arginine methyltransferase 7)
- EBP (EBP cholestenol delta-isomerase)
- ARID1B (AT-rich interaction domain 1B)
- SHH (sonic hedgehog signaling molecule)
- CHST11 (carbohydrate sulfotransferase 11)
- UBR7 (ubiquitin protein ligase E3 component n-recognin 7)
- MAB21L2 (mab-21 like 2)
- GJB6 (gap junction protein beta 6)
- BUD23 (BUD23 rRNA methyltransferase and ribosome maturation factor)
- WNT7A (Wnt family member 7A)
- COL5A2 (collagen type V alpha 2 chain)
- RBM8A (RNA binding motif protein 8A)
- EXOC6B (exocyst complex component 6B)
- ERMARD (ER membrane associated RNA degradation)
- TBX1 (T-box transcription factor 1)
- OCRL (OCRL inositol polyphosphate-5-phosphatase)
- FKBP6 (FKBP prolyl isomerase family member 6 (inactive))
- MAP1B (microtubule associated protein 1B)
- SEC24C (SEC24 homolog C, COPII component)
- GMNN (geminin DNA replication inhibitor)
- SLC26A2 (solute carrier family 26 member 2)
- CREBBP (CREB binding lysine acetyltransferase)
- GP1BB (glycoprotein Ib platelet subunit beta)
- CANT1 (calcium activated nucleotidase 1)
- DNAJC30 (DnaJ heat shock protein family (Hsp40) member C30)
- GTF2IRD1 (GTF2I repeat domain containing 1)
- TMTC3 (transmembrane O-mannosyltransferase targeting cadherins 3)
- KDM6B (lysine demethylase 6B)
- CSGALNACT1 (chondroitin sulfate N-acetylgalactosaminyltransferase 1)
- RFC2 (replication factor C subunit 2)
- DNMT3A (DNA methyltransferase 3 alpha)
- ERI1 (exoribonuclease 1)
- CDC45 (cell division cycle 45)
- ELN (elastin)
- BCL11A (BCL11 transcription factor A)
- ORC4 (origin recognition complex subunit 4)
- PIK3CA (phosphatidylinositol-4,5-bisphosphate 3-kinase catalytic subunit alpha)
- PIEZO2 (piezo type mechanosensitive ion channel component 2)
- GJB2 (gap junction protein beta 2)
- STXBP1 (syntaxin binding protein 1)
- JMJD1C (jumonji domain containing 1C)
- NCF1 (neutrophil cytosolic factor 1)
- PRKACB (protein kinase cAMP-activated catalytic subunit beta)
- NLRP3 (NLR family pyrin domain containing 3)
- NEDD4L (NEDD4 like E3 ubiquitin protein ligase)
- PKDCC (protein kinase domain containing, cytoplasmic)
- ANAPC1 (anaphase promoting complex subunit 1)
- RNU4ATAC (RNA, U4atac small nuclear)
- CHRNG (cholinergic receptor nicotinic gamma subunit)
- LRP6 (LDL receptor related protein 6)
- YY1 (YY1 transcription factor)
- DONSON (DNA replication fork stabilization factor DONSON)
- ARF1 (ARF GTPase 1)
- ARVCF (ARVCF delta catenin family member)
- ESCO2 (establishment of sister chromatid cohesion N-acetyltransferase 2)
- TMEM270 (transmembrane protein 270)
- RECQL4 (RecQ like helicase 4)
- SHOX (SHOX homeobox)
- SCARF2 (scavenger receptor class F member 2)
- FLNA (filamin A)
- LIMK1 (LIM domain kinase 1)
- BPNT2 (3'(2'), 5'-bisphosphate nucleotidase 2)
- BAZ1B (bromodomain adjacent to zinc finger domain 1B)
- ORC6 (origin recognition complex subunit 6)
- COL12A1 (collagen type XII alpha 1 chain)
- COL5A1 (collagen type V alpha 1 chain)
- XYLT1 (xylosyltransferase 1)
- AEBP1 (AE binding protein 1)
- RREB1 (ras responsive element binding protein 1)
- UFD1 (ubiquitin recognition factor in ER associated degradation 1)
- GDF5 (growth differentiation factor 5)
- BHLHA9 (basic helix-loop-helix family member a9)
- TBX4 (T-box transcription factor 4)
- ORC1 (origin recognition complex subunit 1)
- LMBR1 (limb development membrane protein 1)
- ARFGEF2 (ARF guanine nucleotide exchange factor 2)
- COL1A1 (collagen type I alpha 1 chain)
- RAB23 (RAB23, member RAS oncogene family)
- AHDC1 (AT-hook DNA binding motif containing 1)
- ZSWIM6 (zinc finger SWIM-type containing 6)
- KAT6B (lysine acetyltransferase 6B)
- STX1A (syntaxin 1A)
- GTF2IRD2 (GTF2I repeat domain containing 2)
- VPS37D (VPS37D subunit of ESCRT-I)
- NOTCH2 (notch receptor 2)
- REL (REL proto-oncogene, NF-kB subunit)
- TBL2 (transducin beta like 2)
- SOX9 (SRY-box transcription factor 9)
- DST (dystonin)
- TBC1D7 (TBC1 domain family member 7)
- COL2A1 (collagen type II alpha 1 chain)
- METTL27 (methyltransferase like 27)
- FKBP10 (FKBP prolyl isomerase 10)
- EIF4H (eukaryotic translation initiation factor 4H)
- RYR1 (ryanodine receptor 1)
- FBN2 (fibrillin 2)
- XPO1 (exportin 1)
